Curated Gene Ontology annotations of one organism
Evidence codes: ISS sequence or structural similarity

ATP hydrolysis activity (molecular function, GO:0016887)
- rep (Replicase polyprotein 1ab): enables, ISS

cysteine-type deubiquitinase activity (molecular function, GO:0004843)
- rep: enables, ISS

host cell cytoplasm (cellular component, GO:0030430)
- rep: located in, ISS

host cell endoplasmic reticulum (cellular component, GO:0044165)
- rep: located in, ISS

host cell membrane (cellular component, GO:0033644)
- rep: located in, ISS

host cell nucleus (cellular component, GO:0042025)
- rep: located in, ISS

Organism: PRRSV 16244B
